Congenital muscular dystrophy-respiratory failure-skin abnormalities-joint hyperlaxity syndrome ORPHA:486815
Homo sapiens, Enrichr library Orphanet Augmented 2021

Set type: genes associated with a disease
Resource: http://www.orphadata.org/

Genes (101):
- ATG3 (autophagy related 3)
- S100A11 (S100 calcium binding protein A11)
- MYD88 (MYD88 innate immune signal transduction adaptor)
- NAT1 (N-acetyltransferase 1)
- RAP1A (RAP1A, member of RAS oncogene family)
- USB1 (U6 snRNA biogenesis phosphodiesterase 1)
- ARPC3 (actin related protein 2/3 complex subunit 3)
- RHOG (ras homolog family member G)
- PRKCD (protein kinase C delta)
- TINF2 (TERF1 interacting nuclear factor 2)
- CKLF (chemokine like factor)
- FTH1P8 (ferritin heavy chain 1 pseudogene 8)
- NECAP2 (NECAP endocytosis associated 2)
- TRIM34 (tripartite motif containing 34)
- CHMP4A (charged multivesicular body protein 4A)
- NOP10 (NOP10 ribonucleoprotein)
- BCL2A1 (BCL2 related protein A1)
- NRBF2 (nuclear receptor binding factor 2)
- NMI (N-myc and STAT interactor)
- TSG101 (tumor susceptibility 101)
- SDF2 (stromal cell derived factor 2)
- EAPP (E2F associated phosphoprotein)
- IL10RB (interleukin 10 receptor subunit beta)
- PSME1 (proteasome activator subunit 1)
- XRCC4 (X-ray repair cross complementing 4)
- MED4 (mediator complex subunit 4)
- FTH1P23 (ferritin heavy chain 1 pseudogene 23)
- SNAP23 (synaptosome associated protein 23)
- ORMDL2 (ORMDL sphingolipid biosynthesis regulator 2)
- SERPINB8 (serpin family B member 8)
- GNG5 (G protein subunit gamma 5)
- ATG4A (autophagy related 4A cysteine peptidase)
- EDEM2 (ER degradation enhancing alpha-mannosidase like protein 2)
- RP2 (RP2 activator of ARL3 GTPase)
- BECN1 (beclin 1)
- ERP44 (endoplasmic reticulum protein 44)
- ABRACL (ABRA C-terminal like)
- FTLP3 (ferritin light chain pseudogene 3)
- TRIP4 (thyroid hormone receptor interactor 4)
- IL23A (interleukin 23 subunit alpha)
- MED10 (mediator complex subunit 10)
- CASP6 (caspase 6)
- SYF2 (SYF2 pre-mRNA splicing factor)
- SNX11 (sorting nexin 11)
- PTGES3P1 (prostaglandin E synthase 3 pseudogene 1)
- CLIC1 (CLIC family member 1)
- CLP1 (cleavage factor polyribonucleotide kinase subunit 1)
- TDP2 (tyrosyl-DNA phosphodiesterase 2)
- INTS12 (integrator complex subunit 12)
- PRPF18 (pre-mRNA processing factor 18)
- KATNA1 (katanin catalytic subunit A1)
- IRF2 (interferon regulatory factor 2)
- GTF2B (general transcription factor IIB)
- PPCS (phosphopantothenoylcysteine synthetase)
- CD58 (CD58 molecule)
- ATP6V0E1 (ATPase H+ transporting V0 subunit e1)
- CSTB (cystatin B)
- CDC26 (cell division cycle 26)
- BCL10 (BCL10 immune signaling adaptor)
- DYNLT1 (dynein light chain Tctex-type 1)
- WDR53 (WD repeat domain 53)
- RAB27A (RAB27A, member RAS oncogene family)
- TRAFD1 (TRAF-type zinc finger domain containing 1)
- IFI35 (interferon induced protein 35)
- PRR13 (proline rich 13)
- ADPRM (ADP-ribose/CDP-alcohol diphosphatase, manganese dependent)
- RIPK2 (receptor interacting serine/threonine kinase 2)
- THAP1 (THAP domain containing 1)
- TMEM50A (transmembrane protein 50A)
- TANK (TRAF family member associated NFKB activator)
- RIT1 (Ras like without CAAX 1)
- CIRSR (corepressor of RBPJ and splicing regulator)
- VAMP8 (vesicle associated membrane protein 8)
- PPP2R3C (protein phosphatase 2 regulatory subunit B''gamma)
- SDHAF2 (succinate dehydrogenase complex assembly factor 2)
- OSTF1 (osteoclast stimulating factor 1)
- MYL12A (myosin light chain 12A)
- SQOR (sulfide quinone oxidoreductase)
- PBDC1 (polysaccharide biosynthesis domain containing 1)
- ARPC2 (actin related protein 2/3 complex subunit 2)
- RIPK1 (receptor interacting serine/threonine kinase 1)
- PSME2 (proteasome activator subunit 2)
- TRIM21 (tripartite motif containing 21)
- STX11 (syntaxin 11)
- PLGRKT (plasminogen receptor with a C-terminal lysine)
- SHLD1 (shieldin complex subunit 1)
- RNF113A (ring finger protein 113A)
- RNFT1 (ring finger protein, transmembrane 1)
- DUSP11 (dual specificity phosphatase 11)
- SLC66A3 (solute carrier family 66 member 3)
- FTH1P10 (ferritin heavy chain 1 pseudogene 10)
- COMMD8 (COMM domain containing 8)
- FTH1P11 (ferritin heavy chain 1 pseudogene 11)
- CARD16 (caspase recruitment domain family member 16)
- OASL (2'-5'-oligoadenylate synthetase like)
- PDCL3 (phosducin like 3)
- CHIC2 (cysteine rich hydrophobic domain 2)
- YIPF1 (Yip1 domain family member 1)
- NUBP1 (NUBP iron-sulfur cluster assembly factor 1, cytosolic)
- TRMO (tRNA methyltransferase O)
- NUMB (NUMB endocytic adaptor protein)
